# integral component of presynaptic active zone membrane

Organism: Homo sapiens
Source: SynGO expert annotations, shown on human orthologs

Genes annotated directly (52):
- ADRA2A (adrenoceptor alpha 2A): (Intact tissue, Antibody, Electron Microscopy) PMID 9596526
- ATP2B1 (ATPase plasma membrane Ca2+ transporting 1): (Intact tissue, Antibody, Mass-spectrometry, Biochemical fractionation) PMID 23622064
- ATP2B2 (ATPase plasma membrane Ca2+ transporting 2): (Intact tissue, Antibody, Mass-spectrometry, Biochemical fractionation) PMID 23622064
- ATP2B4 (ATPase plasma membrane Ca2+ transporting 4): (Intact tissue, Antibody, Mass-spectrometry, Biochemical fractionation) PMID 23622064
- CACNA1A (calcium voltage-gated channel subunit alpha1 A): (Intact tissue, Antibody, Electron Microscopy) PMID 15090043; (Intact tissue, Antibody, Electron Microscopy) PMID 22683683; (Intact tissue, Antibody, Electron Microscopy) PMID 25533484
- CACNA1D (calcium voltage-gated channel subunit alpha1 D): (Intact tissue, Antibody, Confocal) PMID 16354915
- CACNA1H (calcium voltage-gated channel subunit alpha1 H): (Intact tissue, Antibody, Electron Microscopy) PMID 21358644
- CANX (calnexin): (Intact tissue, Antibody, Mass-spectrometry, Biochemical fractionation) PMID 23622064
- CDH10 (cadherin 10): (Intact tissue, Antibody, Electron Microscopy) PMID 29030434
- CELSR3 (cadherin EGF LAG seven-pass G-type receptor 3): (Intact tissue, Antibody, Super resolution) PMID 34407949
- CHRM2 (cholinergic receptor muscarinic 2): (Intact tissue, Antibody, Electron Microscopy) PMID 8389473
- FZD3 (frizzled class receptor 3): (Intact tissue, Antibody, Super resolution) PMID 34407949
- GABBR1 (gamma-aminobutyric acid type B receptor subunit 1): (Intact tissue, Antibody, Electron Microscopy) PMID 15749345
- GABRA2 (gamma-aminobutyric acid type A receptor subunit alpha2): (Intact tissue, Antibody, Electron Microscopy) PMID 11168550
- GABRA3 (gamma-aminobutyric acid type A receptor subunit alpha3): (Intact tissue, Antibody, Electron Microscopy) PMID 12732237
- GABRB1 (gamma-aminobutyric acid type A receptor subunit beta1): (Intact tissue, Antibody, Electron Microscopy) PMID 15174078
- GABRB2 (gamma-aminobutyric acid type A receptor subunit beta2): (Intact tissue, Antibody, Electron Microscopy) PMID 15174078
- GPM6A (glycoprotein M6A): (Intact tissue, Antibody, Mass-spectrometry, Biochemical fractionation) PMID 23622064
- GRIA1 (glutamate ionotropic receptor AMPA type subunit 1): (Intact tissue, Antibody, Electron Microscopy) PMID 15610164
- GRIA2 (glutamate ionotropic receptor AMPA type subunit 2): (Intact tissue, Antibody, Electron Microscopy) PMID 28057533
- GRIA3 (glutamate ionotropic receptor AMPA type subunit 3): (Intact tissue, Antibody, Electron Microscopy) PMID 12761821
- GRIA4 (glutamate ionotropic receptor AMPA type subunit 4): (Intact tissue, Antibody, Electron Microscopy) PMID 15610164
- GRIN1 (glutamate ionotropic receptor NMDA type subunit 1): (Intact tissue, Antibody, Electron Microscopy) PMID 23159309
- GRIN2B (glutamate ionotropic receptor NMDA type subunit 2B): (Intact tissue, Antibody, Electron Microscopy) PMID 23159309
- GRIN2D (glutamate ionotropic receptor NMDA type subunit 2D): (Intact tissue, Antibody, Electron Microscopy) PMID 23159309
- GRIN3B (glutamate ionotropic receptor NMDA type subunit 3B): (Intact tissue, Antibody, Electron Microscopy) PMID 23159309
- GRM4 (glutamate metabotropic receptor 4): (Intact tissue, Antibody, Electron Microscopy) PMID 11906782; (Intact tissue, Non-neuronal tissue, Antibody, Super resolution) PMID 32494600
- GRM7 (glutamate metabotropic receptor 7): (Intact tissue, Antibody, Electron Microscopy) PMID 9295396; (Intact tissue, Antibody, Electron Microscopy) PMID 12183395; (Cultured neurons, Antibody, Genetic transformation, Super resolution, Fluorescence recovery after photobleaching) PMID 35511883
- GRM8 (glutamate metabotropic receptor 8): (Intact tissue, Antibody, Electron Microscopy) PMID 9295396
- HCN1 (hyperpolarization activated cyclic nucleotide gated potassium channel 1): (Intact tissue, Antibody, Electron Microscopy) PMID 21358644
- ITGA3 (integrin subunit alpha 3): (Intact tissue, Antibody, Confocal) PMID 28386022
- KCNJ8 (potassium inwardly rectifying channel subfamily J member 8): (Intact tissue, Antibody, Electron Microscopy) PMID 17883401
- KCNMA1 (potassium calcium-activated channel subfamily M alpha 1): (Intact tissue, Antibody, Electron Microscopy) PMID 11739569
- LPAR2 (lysophosphatidic acid receptor 2): (Intact tissue, Antibody, Electron Microscopy, Confocal) PMID 19766573
- LRFN3 (leucine rich repeat and fibronectin type III domain containing 3): (Intact tissue, Antibody, Electron Microscopy) PMID 18227064
- NECTIN1 (nectin cell adhesion molecule 1): (Intact tissue, Antibody, Electron Microscopy, Western blot, Biochemical fractionation) PMID 11827984
- NPTN (neuroplastin): (Intact tissue, Antibody, Mass-spectrometry, Biochemical fractionation) PMID 23622064
- NRG1 (neuregulin 1): (Intact tissue, Antibody, Electron Microscopy) PMID 10686589
- NRXN1 (neurexin 1): (Intact tissue, Over-expression, Electron Microscopy) PMID 17360903
- NRXN2 (neurexin 2): (Intact tissue, Antibody, IP + WB/MSMS) PMID 36961922
- NRXN3 (neurexin 3): (Intact tissue, Genetic transformation, Electron Microscopy, Super resolution) PMID 35550065
- P2RX1 (purinergic receptor P2X 1): (Intact tissue, Antibody, Western blot, Biochemical fractionation) PMID 16000618
- P2RX2 (purinergic receptor P2X 2): (Intact tissue, Antibody, Western blot, Biochemical fractionation) PMID 16000618
- P2RY1 (purinergic receptor P2Y1): (Intact tissue, Antibody, Western blot, Biochemical fractionation) PMID 16000618
- P2RY2 (purinergic receptor P2Y2): (Intact tissue, Antibody, Western blot, Biochemical fractionation) PMID 16000618
- P2RY4 (pyrimidinergic receptor P2Y4): (Intact tissue, Antibody, Western blot, Biochemical fractionation) PMID 16000618
- RYK (receptor like tyrosine kinase): (Intact tissue, Antibody, Super resolution) PMID 34407949
- SCN8A (sodium voltage-gated channel alpha subunit 8): (Intact tissue, Antibody, Electron Microscopy) PMID 10779552
- STX1A (syntaxin 1A): (Intact tissue, Antibody, Electron Microscopy) PMID 26903802
- STX1B (syntaxin 1B): (Cultured neurons, Antibody, RNAi / shRNA, Super resolution) PMID 23821748
- SYT11 (synaptotagmin 11): (Intact tissue, Antibody, Electron Microscopy) PMID 22960622
- TENM3 (teneurin transmembrane protein 3): (Intact tissue, Antibody, Super resolution) PMID 35484136

Identifier: GO:0099059
Parent terms: under presynaptic active zone membrane
